Organism: Homo sapiens
Source: Probes & Drugs

Targets (6):
- AMPC: biochemical pActivity 5.23
- CA1 (carbonic anhydrase 1): biochemical pActivity 4.96
- CA2 (carbonic anhydrase 2): biochemical pActivity 5.1
- ENPP2 (ectonucleotide pyrophosphatase/phosphodiesterase 2): biochemical pActivity 5.3
- FAAH (fatty acid amide hydrolase): biochemical pActivity 5.7
- NCE103: biochemical pActivity 4.81

Compound: PD148429
